protein binding (part 41 of 61)
Homo sapiens, Gene Ontology annotations

Binding to a protein.

Identifier: GO:0005515
Synonyms: protein amino acid binding
Parent terms: is a binding
Child terms with annotated genes: SNARE binding (98); opsonin binding (21); complement binding (25); farnesylated protein binding (1); G-protein alpha-subunit binding (31); fibronectin binding (29); p53 binding (71); opsin binding (5); dystroglycan binding (12); signaling receptor binding (1356); calmodulin binding (123); lamin binding (17); profilin binding (12); beta-catenin binding (105); cytoskeletal protein binding (962); transcription factor binding (592); Wnt-protein binding (31); growth factor binding (128); enzyme binding (2112); protein domain specific binding (603); cytokine binding (142); clathrin binding (47); cyclin binding (32); hemoglobin binding (9); GTP-dependent protein binding (24); beta-2-microglobulin binding (11); kininogen binding (2); heat shock protein binding (133); translation initiation factor binding (33); G-protein beta-subunit binding (24); G-protein gamma-subunit binding (2); haptoglobin binding (2); ubiquitin-like protein binding (112); copper-dependent protein binding (2); GTPase activating protein binding (12); apolipoprotein binding (18); very-low-density lipoprotein particle binding (5); inhibin binding (4); nodal binding (6); co-receptor binding (13); histone binding (172); identical protein binding (2226); X11-like protein binding (1); ATP-dependent protein binding (7); SMC family protein binding (1); laminin binding (25); proteoglycan binding (40); angiostatin binding (4); phosphatidylinositol 3-kinase binding (27); insulin binding (5); insulin receptor substrate binding (13); transmembrane transporter binding (148); S100 protein binding (14); alpha-catenin binding (11); gamma-catenin binding (12); dynein light chain binding (9); dynein heavy chain binding (14); dynein intermediate chain binding (37); TRAIL binding (5); SMAD binding (79)
Aspect: molecular function
Further genes annotated only to more specific terms: 1014
Evidence codes: IDA direct assay; IMP mutant phenotype; IPI physical interaction; ISS sequence or structural similarity; TAS traceable author statement

Genes annotated directly, continued:
- CHRM4: enables, IPI with RAMP1 (occurs in plasma membrane) PMID:39083597; IPI with RAMP2 (occurs in plasma membrane) PMID:39083597; IPI with RAMP3 (occurs in plasma membrane) PMID:39083597
- BLCAP: enables, IPI with ESR1 PMID:21217774; IPI with NOTCH2NLA PMID:25416956; IPI with SKAP1 PMID:25416956; IPI with NOTCH2NLA PMID:31515488; 14 more
- NTAN1: enables, IPI with UniProtKB:Q6FHY5 PMID:32296183; IPI with RIPK1 PMID:33961781
- CDKN2B: enables, IPI with CDK4 PMID:16169070; IPI with CDK4 PMID:16189514; IPI with MAGEA11 PMID:16189514; IPI with CDK4 PMID:19447967; 32 more
- DERL2 (derlin 2): enables, IPI with VCP PMID:16449189; IPI with EDEM1 PMID:16449189; IPI with RTN4 PMID:22119785; IPI with KRTAP10-7 PMID:25416956; 8 more
- IL3RA: enables, IPI with IL3 PMID:29374162; IPI with UniProtKB:A5PKU2 PMID:32296183; IPI with C2CD2L PMID:32296183; IPI with VAMP5 PMID:32296183; 19 more
- TSPY2: enables, IPI with DPY30 PMID:32296183
- SH3KBP1: enables, IPI with CBL PMID:10679202; IPI with CBL PMID:12177062; IPI with CBLB PMID:12177062; IPI with CBL PMID:14596919; 85 more
- PRMT2IP: enables, IPI with PRMT2 PMID:38892217
- TADA3: enables, IPI with PIAS4 PMID:15383276; IPI with TADA2A PMID:16189514; IPI with USP5 PMID:16189514; IPI with SGF29 PMID:16189514; 25 more
- ATP6V0A1: enables, IPI with UniProtKB:P00511 PMID:12649290; IPI with UniProtKB:P06927 PMID:7896830
- TCL1A: enables, IPI with CALCOCO2 PMID:16189514; IPI with PNPT1 PMID:16934922; IPI with FOS PMID:19064921; IPI with JUN PMID:19064921; 61 more
- HTR1F: enables, IPI with RAMP3 (occurs in plasma membrane) PMID:39083597
- CA1: enables, IPI with TFCP2 PMID:25416956; IPI with TFCP2 PMID:25910212
- DMAC2: enables, IPI with CYSRT1 PMID:32296183
- IL18RAP: enables, IPI with WFS1 PMID:32814053
- P4HTM: enables, IPI with GLP1R PMID:23864651
- FOXK1: enables, IPI with SRF PMID:17670796; IPI with IRF2 PMID:21903422; IPI with UniProtKB:Q60520 PMID:25402684; IPI with BAP1 PMID:25451922; 3 more
- ARL6IP4: enables, IPI with IKBKG PMID:20098747; IPI with FOS PMID:20195357; IPI with SRPK2 PMID:23602568; IPI with SRPK1 PMID:23602568; 32 more
- TINAGL1: enables, IPI with KRTAP12-2 PMID:25416956; IPI with TRIP13 PMID:25416956; IPI with NOTCH2NLA PMID:25416956; IPI with RBPMS PMID:25416956; 5 more
- CDKAL1: enables, IPI with LCK PMID:25416956; IPI with WFS1 PMID:32814053; IPI with ATXN3 PMID:32814053
- LYPD1: enables, IPI with PLSCR2 PMID:32296183
- CEMP1: enables, IPI with VWC2L PMID:32296183; IPI with FNDC3B PMID:32296183
- BCL11A: enables, IPI with ZBTB24 PMID:25416956; IPI with NCK2 PMID:25416956; IPI with LMO1 PMID:25416956; IPI with GMCL2 PMID:25416956; 4 more
- PDE4DIP: enables, IPI with UniProtKB:Q91YE8 PMID:17923693; IPI with UniProtKB:P04764 PMID:21569246; IPI with UniProtKB:P09456 PMID:21569246; IPI with UniProtKB:P12368 PMID:21569246; 79 more
- EVI5: enables, IPI with PLK1 PMID:16439210; IPI with FBXO5 PMID:16439210; IPI with RAB11A PMID:17229837; IPI with PLK1 PMID:26496610; 43 more
- HAVCR1: enables, IPI with CD5L PMID:26726878; IPI with TYRO3 PMID:32822567; IPI with UniProtKB:P0DTC2 PMID:32995803; IPI with UniProtKB:P0DTC2 PMID:33493263
- AMELX: enables, IPI with MMP20 PMID:18434575
- SLC11A2: enables, IPI with TF PMID:15880641; IPI with WWP2 PMID:18776082; IPI with NDFIP1 PMID:18776082; IPI with NDFIP2 PMID:18776082; 4 more
- FAM53C (family with sequence similarity 53 member C): enables, IPI with YWHAG PMID:20936779; IPI with DYRK1A PMID:23602568; IPI with NCK2 PMID:25416956; IPI with SFN PMID:25416956; 12 more
- CABP2: enables, IPI with DPEP2NB PMID:32296183; IPI with GOLGA6L9 PMID:32296183; IPI with ZNF785 PMID:32296183; IPI with NME4 PMID:32296183; 29 more
- SEPTIN9: enables, IPI with SEPTIN7 PMID:15485874; IPI with SEPTIN11 PMID:15485874; IPI with RTKN PMID:16007136; IPI with HIF1A (occurs in nucleus) PMID:16424018; 19 more
- MYO9A: enables, IPI with RHOA PMID:15644318; IPI with ARFGEF1 PMID:15644318
- FBN1: enables, IPI with LTBP1 PMID:12429738; IPI with LTBP4 PMID:12429738; IPI with UniProtKB:P27424 PMID:15131124; IPI with UniProtKB:Q28022 PMID:15131124; 23 more
- CPSF6: enables, IPI with NUDT21 PMID:14561889; IPI with SNRNP70 PMID:14561889; IPI with TRA2B PMID:15169763; IPI with SRSF3 PMID:15169763; 41 more
- RIPK4: enables, IPI with XIAP PMID:21931591; IPI with BIRC3 PMID:21931591; IPI with BIRC2 PMID:21931591; IPI with DVL2 PMID:23371553; 4 more
- OGFOD1: enables, IPI with RPS23 PMID:32296183; IPI with FEM1A PMID:32296183
- LAPTM4B: enables, IPI with ABCB1 PMID:20711237; IPI with PIK3R1 PMID:20711237; IPI with MCOLN1 PMID:21224396; IPI with NEDD4 PMID:22096579; 25 more
- MAP2K3: enables, IPI with DYRK1B PMID:11980910; IPI with MAPK14 PMID:17255949; IPI with MAP3K5 PMID:19805025; IPI with LRRK2 PMID:20067578; 8 more
- BCCIP: enables, IPI with RPL23 PMID:16189514; IPI with MTDH PMID:18440304; IPI with RPL23 PMID:25416956; IPI with RAD51 (has input RAD51) PMID:27694622; 12 more
- GABRD (gamma-aminobutyric acid type A receptor subunit delta): enables, IPI with UBQLN1 PMID:16189514; IPI with NOTCH2NLA PMID:25416956; IPI with UBQLN1 PMID:25416956; IPI with MDFI PMID:32296183
- F9: enables, IPI with F8 PMID:26157780; IPI with UniProtKB:Q3U4G3 PMID:26414444
- CALHM6: enables, IPI with HSD17B13 PMID:32296183; IPI with CBARP PMID:32296183; IPI with JAGN1 PMID:32296183
- BET1L: enables, IPI with STX5 PMID:34711829
- MYB: enables, IPI with TRAF6 PMID:18093978; IPI with CLTC PMID:18548008; IPI with ERC2 PMID:20195357; IPI with ZFC3H1 PMID:20195357; 7 more
- C10orf71: enables, IPI with FHL2 PMID:28717008
- MAP1LC3A: enables, IPI with ATG7 PMID:11096062; IPI with ATG3 PMID:12890687; IPI with SQSTM1 PMID:17580304; IPI with TP53INP2 PMID:19056683; 64 more
- BCL9: enables, IPI with UniProtKB:P18824 PMID:11955446; IPI with CTNNB1 PMID:11955446; IPI with UniProtKB:Q9V9W8 PMID:11955446; IPI with CDC73 PMID:16630820; 8 more
- ICAM1: enables, IPI with ITGAL PMID:12526797; IPI with SLC7A8 PMID:12716892; IPI with ITGAL PMID:16595626; IPI with ITGAL PMID:22956999; 10 more
- SETD5: enables, IPI with MTUS2 PMID:25416956; IPI with KRT40 PMID:25416956; IPI with CEP70 PMID:25416956; IPI with SORBS3 PMID:32296183; 3 more
- WNT9A: enables, IPI with ZBTB14 PMID:32296183
- BMAL2: enables, IPI with CLOCK PMID:11018023; IPI with NPAS2 PMID:24722188; IPI with CLOCK PMID:28514442; IPI with NPAS2 PMID:28514442; 6 more
- CSNK1G2: enables, IPI with PER1 PMID:15917222; IPI with CERT1 PMID:16189514; IPI with KRTAP10-7 PMID:25416956; IPI with APPBP2 PMID:25416956; 8 more
- MOCOS (molybdenum cofactor sulfurase): enables, IPI with PARVA PMID:21516116; IPI with PARVA PMID:25416956; IPI with PARVA PMID:28514442; IPI with ARL8A PMID:32296183; 2 more
- HELZ: enables, IPI with PABPC1 PMID:21765940; IPI with HSCB PMID:24606901; IPI with RACK1 PMID:28514442; IPI with CNOT1 PMID:31570513; 8 more
- SLC25A30: enables, IPI with VDAC1 PMID:26387735
- KLF13: enables, IPI with GATA4 PMID:17053787; IPI with PRP4K (occurs in nucleus) PMID:17513757
- TMCC2: enables, IPI with APOE PMID:21593558; IPI with TMCC1 PMID:24454821
- DDX5: enables, IPI with FBL PMID:10837141; IPI with POLR2A PMID:12527917; IPI with UniProtKB:P45481 PMID:12527917; IPI with EP300 PMID:12527917; 40 more
- PIGBOS1: enables, IPI with CLCC1 PMID:31653868; IPI with CLCC1 (occurs in mitochondrial membrane) PMID:31653868
- TIMM10: enables, IPI with TIMM9 (occurs in nucleus; occurs in mitochondrion) PMID:14726512; IPI with TIMM9 (occurs in nucleus; occurs in mitochondrion) PMID:30021884; IPI with UniProtKB:P57059 PMID:32296183; IPI with TBC1D21 PMID:32296183; 3 more
- SLC10A2: enables, IPI with UPK1B PMID:32296183; IPI with EFNA5 PMID:32296183; IPI with IFITM3 PMID:32296183; IPI with CTXN3 PMID:32296183; 8 more
- TRIM21: enables, IPI with USP4 PMID:11461834; IPI with SKP1 PMID:16880511; IPI with SKP2 PMID:16880511; IPI with CUL1 PMID:16880511; 44 more
- RGL1 (ral guanine nucleotide dissociation stimulator like 1): enables, IPI with HRAS PMID:20936779; IPI with HRAS PMID:24441586; IPI with RAP2A PMID:32296183; IPI with HRAS PMID:33961781
- LCA5: enables, IPI with OFD1 PMID:19800048; IPI with FAM161A PMID:22940612; IPI with TXLNA PMID:25416956; IPI with RCOR3 PMID:25416956; 7 more
- MED19: enables, IPI with MED29 (occurs in nucleus; occurs in mediator complex) PMID:14576168; IPI with MED29 (occurs in nucleus; occurs in mediator complex) PMID:14638676; IPI with MED29 (occurs in nucleus; occurs in mediator complex) PMID:15175163; IPI with MED29 (occurs in nucleus; occurs in mediator complex) PMID:21729782; 16 more
- HSPB9: enables, IPI with DYNLT1 PMID:15503857
- THAP12: enables, IPI with TACC1 PMID:25416956; IPI with TACC1 PMID:32296183; IPI with SELENBP1 PMID:32296183; IPI with KIAA1958 PMID:32296183; 4 more
- COX14: enables, IPI with MESD PMID:32296183
- THBS2: enables, IPI with UniProtKB:P54290 PMID:19818485
- JRK: enables, IPI with UniProtKB:P27782 PMID:21399610; IPI with CTNNB1 PMID:21399610; IPI with GOLGA6L9 PMID:32296183; IPI with KDM1A PMID:32296183; 33 more
- PREP: enables, IPI with GAPDH (occurs in cytoplasm) PMID:23348613
- RHOJ: enables, IPI with WASL PMID:25416956; IPI with BHLHE40 PMID:25416956; IPI with MEOX2 PMID:25416956; IPI with CDC42EP1 PMID:25416956; 23 more
- LSM8: enables, IPI with LSM2 PMID:14667819; IPI with LSM3 PMID:15231747; IPI with LSM6 PMID:15231747; IPI with LSM7 PMID:15231747; 20 more
- FBXO4: enables, IPI with TERF1 PMID:16275645; IPI with SKP1 PMID:16278047; IPI with CUL1 PMID:16278047; IPI with TERF1 (part of protein ubiquitination) PMID:19487455; 18 more
- BRD2 (bromodomain containing 2): enables, IPI with UniProtKB:P62805 PMID:20709061; IPI with RUNX3 PMID:24229708
- MBD3L1 (methyl-CpG binding domain protein 3 like 1): enables, IPI with GTF2IRD1 PMID:26275350; IPI with UniProtKB:A0A087WZT3 PMID:32296183; IPI with FRS3 PMID:32296183; IPI with STX11 PMID:32296183; 39 more
- SRD5A1: enables, IPI with ACTBL2 PMID:28514442; IPI with ACTBL2 PMID:33961781
- CGNL1: enables, IPI with YWHAG PMID:20936779; IPI with YWHAE PMID:20936779; IPI with SH3BP1 PMID:22891260; IPI with TJP1 (occurs in microvascular endothelial cell) PMID:25753039; 5 more
- ACAD11: enables, IPI with CD2BP2 PMID:28514442; IPI with CD2BP2 PMID:32296183; IPI with CD2BP2 PMID:33961781; IPI with CD2BP2 PMID:35271311
- KBTBD4: enables, IPI with PEX1 PMID:32814053; IPI with PRKN PMID:32814053; IPI with KIF1B PMID:32814053; IPI with WFS1 PMID:32814053; 6 more
- HOXB7: enables, IPI with XRCC5 PMID:17308091; IPI with PRKDC PMID:17308091; IPI with CLK3 PMID:25416956; IPI with CLK3 PMID:32296183; 3 more
- LPAL2: enables, IPI with VAC14 PMID:25416956; IPI with HIP1 PMID:32814053; IPI with CLSTN1 PMID:32814053; IPI with CCK PMID:32814053; 2 more
- PAF1: enables, IPI with POLR2A PMID:15923622; IPI with CDC73 PMID:15923622; IPI with POLR2A PMID:16024656; IPI with CDC73 PMID:16024656; 37 more
- PHOSPHO1: enables, IPI with RASSF8 PMID:32296183; IPI with ACY1 PMID:33961781
- TRIM56: enables, IPI with TICAM1 PMID:22948160
- C19orf25: enables, IPI with CCDC85B PMID:16189514; IPI with SAT1 PMID:25416956; IPI with EPS8 PMID:25416956; IPI with BAIAP2 PMID:25416956; 19 more
- DVL1: enables, IPI with UniProtKB:D4ADV8 PMID:10330181; IPI with DVL1 PMID:10330181; IPI with UniProtKB:O70239 (occurs in cytoplasm) PMID:10330181; IPI with DVL3 PMID:10330181; 26 more
- MCHR2: enables, IPI with RAMP1 (occurs in plasma membrane) PMID:39083597; IPI with RAMP2 (occurs in plasma membrane) PMID:39083597; IPI with RAMP3 (occurs in plasma membrane) PMID:39083597
- IER3: enables, IPI with CAMLG PMID:15451437; IPI with PPP2CA PMID:16456541; IPI with PPP2R5C PMID:16456541; IPI with PPP2R5B PMID:16456541; 8 more
- LPP: enables, IPI with SCRIB PMID:15649318
- ATP6AP2: enables, IPI with REN PMID:12045255; IPI with LRP6 PMID:20093472; IPI with ATP6V0C PMID:20093472; IPI with ATP6V0D1 PMID:20093472; 16 more
- ZNF672: enables, IPI with NOTCH2NLC PMID:32296183; IPI with KRTAP10-6 PMID:32296183; IPI with KRTAP2-4 PMID:32296183
- AP5M1: enables, IPI with AP5B1 PMID:22022230
- IL27RA: enables, IPI with UniProtKB:Q8IVG9 PMID:19386761; IPI with CLDN2 PMID:32296183; IPI with DEFB121 PMID:32296183; IPI with SLC61A1 PMID:32296183; 6 more
- MRPL18: enables, IPI with MRPL38 PMID:28514442; IPI with LAPTM5 PMID:32296183; IPI with MRPL38 PMID:32296183; IPI with MRPL38 PMID:33961781; 1 more
- GJB5: enables, IPI with SMIM1 PMID:32296183; IPI with CYB5B PMID:32296183; IPI with SEC22B PMID:32296183; IPI with APOL3 PMID:32296183; 33 more
- PHB2: enables, IPI with ESR1 PMID:10359819; IPI with PHB1 PMID:11302691; IPI with HAX1 (occurs in mitochondrion) PMID:17008324; IPI with RNF2 PMID:18629613; 15 more
- ZNF221: enables, IPI with MAGEA8 PMID:32296183; IPI with KRTAP10-6 PMID:32296183; IPI with MDFI PMID:32296183
- SP2: enables, IPI with BANP PMID:21516116; IPI with MCM7 PMID:25416956; IPI with FHL2 PMID:25416956; IPI with BANP PMID:25416956; 10 more
- ZNF503: enables, IPI with PROP1 PMID:32296183; IPI with FOXH1 PMID:32296183; IPI with ARID5A PMID:32296183; IPI with TLE5 PMID:32296183; 9 more
- FRG1: enables, IPI with CWC22 PMID:22365833; IPI with KRT40 PMID:25416956; IPI with EXOSC8 PMID:25416956; IPI with LZTS2 PMID:25416956; 1 more
- VPS26B: enables, IPI with VPS35 PMID:24980502; IPI with VPS35 PMID:26496610; IPI with VPS35 PMID:28514442; IPI with NPLOC4 PMID:32296183; 4 more
- MREG: enables, IPI with EIF1AD PMID:32296183
- NR4A1 (nuclear receptor subfamily 4 group A member 1): enables, IPI with TP53 PMID:17139261; IPI with UniProtKB:P03120 PMID:18305892; IPI with BCL2 PMID:18835031; IPI with UniProtKB:Q9WMX2-PRO_0000037545 PMID:18985028; 22 more
- CRB2: enables, IPI with EPB41L5 PMID:17920587; IPI with GRID2IP PMID:36115835; IPI with MPDZ PMID:36115835; IPI with DLG4 PMID:36115835; 18 more
- ADGRA3: enables, IPI with DLG1 PMID:15021905; IPI with DLG1 PMID:24550280; IPI with GRID2IP PMID:36115835; IPI with MPDZ PMID:36115835; 16 more
- KPNA1: enables, IPI with KPNB1 PMID:10523667; IPI with UBR5 PMID:12011095; IPI with APEX1 PMID:15942031; IPI with TAF9 PMID:16713569; 38 more
- GKAP1: enables, IPI with DHFR PMID:25416956; IPI with MFAP1 PMID:25416956; IPI with HDDC3 PMID:25416956; IPI with SDCBP PMID:32296183; 8 more
- SPSB3: enables, IPI with NUMBL PMID:25416956; IPI with ENKD1 PMID:25416956; IPI with ZNF396 PMID:32296183; IPI with ENKD1 PMID:32296183; 2 more
- MOV10: enables, IPI with AGO2 PMID:16289642; IPI with AGO1 PMID:16289642; IPI with EIF6, RPL7A, TARBP2, AGO2 PMID:17507929; IPI with UniProtKB:P0C6L3 PMID:18552826; 31 more
- NOTCH2NLB: enables, IPI with DLL1 PMID:29856955
- RBM38: enables, IPI with HNRNPH1 PMID:32296183; IPI with ZC3H10 PMID:32296183
- PCGF3: enables, IPI with CBX6 PMID:21282530; IPI with CBX7 PMID:21282530; IPI with CBX8 PMID:21282530; IPI with RING1 PMID:22493164; 12 more
- NSUN3 (NOP2/Sun RNA methyltransferase 3): enables, IPI with HSPD1 PMID:33961781; IPI with HSPD1 PMID:40205054
- GINS3 (GINS complex subunit 3): enables, IPI with MCM2 PMID:19805216; IPI with VAC14 PMID:26871637; IPI with UniProtKB:Q6FHY5 PMID:26871637; IPI with TRAPPC6A PMID:32296183; 13 more
- NYAP2: enables, IPI with AGFG1 PMID:25416956; IPI with MORN4 PMID:25416956; IPI with MORN4 PMID:33961781
- DNASE1L1: enables, IPI with HSPA5 (occurs in nucleus) PMID:30021884; IPI with WFS1 PMID:32814053; IPI with CDH1 PMID:32814053; IPI with PECAM1 PMID:32814053; 9 more
- GNAZ: enables, IPI with ADGRB2 PMID:28891236
- EGF: enables, IPI with EGFR PMID:12297050; IPI with EGFR PMID:12620237; IPI with EGFR PMID:17697999; IPI with EGFR PMID:21439278; 11 more
- SLC25A46 (solute carrier family 25 member 46): enables, IPI with FHL3 PMID:25416956; IPI with FUNDC1 PMID:25416956; IPI with IMMT PMID:26168012; IPI with LEPROTL1 PMID:32296183; 13 more
- PAIP1: enables, IPI with UniProtKB:P20965 PMID:10970864; IPI with PABPC1 PMID:11051545; IPI with PABPC1 PMID:11997512; IPI with PABPC1 PMID:14685257; 9 more
- RNASE10: enables, IPI with SGTA PMID:32296183; IPI with SGPL1 PMID:32296183; IPI with BFSP2 PMID:32296183; IPI with MRM1 PMID:32296183; 2 more
- ZNF451 (zinc finger protein 451): enables, IPI with UBE2I PMID:16189514; IPI with UBE2I PMID:20936779; IPI with UBE2I PMID:21516116; IPI with UBE2I PMID:31515488; 1 more
- JADE2: enables, IPI with ING4 PMID:20211142; IPI with ING5 PMID:24981860; IPI with ING4 PMID:24981860; IPI with ING5 PMID:25416956; 5 more
- PHF13: enables, IPI with TRIM28, SETDB1 PMID:23034801
- POLG: enables, IPI with POLG2 PMID:10608893; IPI with POLG2 (occurs in gamma DNA polymerase complex) PMID:16263719; IPI with UPF1 PMID:16488880; IPI with POLG2 (occurs in gamma DNA polymerase complex) PMID:17762861; 6 more
- CRIP2: enables, IPI with RELA PMID:21540330
- TBX19: enables, IPI with HGS PMID:32296183; IPI with GCM2 PMID:32296183; IPI with VENTX PMID:32296183; IPI with TBX6 PMID:32296183; 10 more
- DHRSX: enables, IPI with ZBED1 PMID:28514442; IPI with PGRMC2 PMID:32296183; IPI with APOC1 PMID:32296183; IPI with PIGP PMID:32296183; 14 more
- IL7: enables, IPI with IL7R PMID:19141282; IPI with IL7R PMID:8266077; IPI with IL2RG PMID:8266077
- MYZAP: enables, IPI with DYNLL1 PMID:20412299
- EFL1 (elongation factor like GTPase 1): enables, IPI with SBDS PMID:25991726; IPI with SBDS PMID:30545121; IPI with SBDS PMID:39251607
- PDLIM3: enables, IPI with ACTN2 PMID:23414517; IPI with RANBP2 PMID:23414517; IPI with ACTN2 PMID:25416956; IPI with ACTN2 PMID:25910212; 1 more
- RIC3 (RIC3 acetylcholine receptor chaperone): enables, IPI with UniProtKB:A5D903 PMID:32296183; IPI with GOSR2 PMID:32296183; IPI with STX7 PMID:32296183; IPI with YIF1A PMID:32296183; 11 more
- TCP11: enables, IPI with ODF1 PMID:21597245; IPI with GSTZ1 PMID:32296183; IPI with ZNF688 PMID:32296183; IPI with MAP2K1 PMID:32296183; 7 more
- DDX39A: enables, IPI with DDX39B PMID:14667819; IPI with ALYREF PMID:15047853; IPI with SARNP PMID:16189514; IPI with TERF1 PMID:21044950; 15 more
- POU4F1: enables, IPI with MAPRE3 PMID:32296183
- PRR20D: enables, IPI with ZBTB32 PMID:32296183; IPI with VPS37C PMID:32296183; IPI with UniProtKB:B2RDP1 PMID:32296183; IPI with BHLHE40 PMID:32296183; 75 more
- CETN1: enables, IPI with CIMAP3 PMID:20643351; IPI with UniProtKB:Q9D9W1 PMID:20643351; IPI with SGSM1 PMID:25416956; IPI with POC5 PMID:25416956; 13 more
- LDHD: enables, IPI with CSRP3 PMID:12127981
- IER5: enables, IPI with PPP2R2A PMID:25816751; IPI with PPP2R2B PMID:25816751; IPI with HSF1 PMID:25816751; IPI with PPP2R2D PMID:25816751; 5 more
- IGFBP3: enables, IPI with UniProtKB:Q8IVG9 PMID:14561895; IPI with TMEM219 PMID:20353938; IPI with EGFR (occurs in nucleus; occurs in cytoplasm; occurs in membrane raft) PMID:23178489; IPI with UniProtKB:Q8IVG9 PMID:26216267; 7 more
- ARHGAP12: enables, IPI with WASL PMID:32296183; IPI with TRIP10 PMID:32296183; IPI with SHANK2 PMID:32296183
- VAC14: enables, IPI with NOS1 PMID:17161399; IPI with FIG4 PMID:19037259; IPI with PIKFYVE PMID:19037259; IPI with PPP2CA PMID:25416956; 160 more
- SEPTIN14: enables, IPI with SEPTIN9 PMID:17922164; IPI with SEPTIN9 (occurs in stress fiber) PMID:17922164; IPI with NTAQ1 PMID:32296183; IPI with VPS25 PMID:32296183; 4 more
- ZBTB7B: enables, IPI with IMP4 PMID:21516116; IPI with ZBTB5 PMID:25416956; IPI with NCK2 PMID:25416956; IPI with SORBS3 PMID:25416956; 21 more
- SACK1C: enables, IPI with CSNK1A1 (occurs in cytoplasm; occurs in ruffle membrane) PMID:29789297
- MBD3L2: enables, IPI with GOLGA6L9 PMID:32296183; IPI with KRT34 PMID:32296183; IPI with SBK3 PMID:32296183; IPI with UniProtKB:Q3LI67 PMID:32296183; 5 more
- SYP: enables, IPI with HTT PMID:17500595; IPI with TUFM PMID:32296183; IPI with SSX5 PMID:32296183; IPI with PLIN3 PMID:32296183; 36 more
- TOB1: enables, IPI with CNOT1 (occurs in nucleus) PMID:18377426; IPI with CNOT3 (occurs in nucleus) PMID:18377426; IPI with TARDBP (occurs in nucleus) PMID:18377426; IPI with RAVER1 (occurs in nucleus) PMID:18377426; 31 more
- TMED2: enables, IPI with TMED10 (occurs in endoplasmic reticulum-Golgi intermediate compartment) PMID:10359607; IPI with TMED10 (occurs in endoplasmic reticulum-Golgi intermediate compartment) PMID:12237308; IPI with TMED10 (occurs in endoplasmic reticulum-Golgi intermediate compartment) PMID:16641999; IPI with F2RL1 (occurs in Golgi apparatus) PMID:17693410; 11 more
- PDIA6: enables, IPI with ITGB3 PMID:15466936; IPI with PRDX4 PMID:21057456; IPI with LGALS9, P4HB, PDIA3 (occurs in T cell; occurs in T-helper 2 cell) PMID:21670307; IPI with HSPA5 (occurs in nucleus) PMID:24189400; 6 more
- ERICH5: enables, IPI with KEAP1 PMID:32296183; IPI with CFTR PMID:35156780
- PITPNM3: enables, IPI with PTK2B PMID:10022914; IPI with CCL18 (occurs in plasma membrane) PMID:21481794
- UMAD1: enables, IPI with TH PMID:32296183; IPI with GABARAPL1 PMID:32296183
- ZFTRAF1: enables, IPI with UBE2K PMID:28514442; IPI with UBE2K PMID:33961781
- SNCG: enables, IPI with TERF1 PMID:21044950
- PPP1R3G: enables, IPI with GRID2IP PMID:36115835; IPI with MPDZ PMID:36115835; IPI with DLG4 PMID:36115835; IPI with TJP1 PMID:36115835; 17 more
- EMC8: enables, IPI with EMC2 (occurs in nucleus) PMID:16189514; IPI with EMC2 (occurs in nucleus) PMID:22119785; IPI with EMC2 (occurs in nucleus) PMID:26496610; IPI with EMC2 (occurs in nucleus) PMID:28514442; 5 more
- RPL26: enables, IPI with NUCLEOLIN PMID:16213212; IPI with UniProtKB:P19712-PRO_0000038050 PMID:24965446; IPI with DHX33 PMID:26100019
- APOBEC3C: enables, IPI with AGO2 PMID:22915799; IPI with RBMY1A1 PMID:25416956; IPI with RBMX PMID:25416956; IPI with UniProtKB:Q15415 PMID:25416956; 13 more
- BPY2 (basic charge Y-linked 2): enables, IPI with MAP1S PMID:14627543
- CD247: enables, IPI with ZAP70 PMID:10704231; IPI with ZAP70 PMID:10752619; IPI with SLA2 PMID:11891219; IPI with CD160 PMID:11978774; 16 more
- NMI: enables, IPI with MYC PMID:10597290; IPI with MYCN PMID:10597290; IPI with IFI35 PMID:10779520; IPI with IFI35 PMID:10950963; 63 more
- TRIM9: enables, IPI with VASP PMID:16189514; IPI with BTRC PMID:16189514; IPI with CSNK1D PMID:25416956; IPI with CWF19L2 PMID:25416956; 26 more
- KDM5A: enables, IPI with BMAL1 PMID:21960634; IPI with CLOCK PMID:21960634; IPI with RB1 PMID:22615382
- SORL1 (sortilin related receptor 1): enables, IPI with LRPAP1 PMID:11294867; IPI with GGA2 PMID:11821067; IPI with GGA1 PMID:11821067; IPI with PLAUR PMID:14764453; 42 more
- PLSCR3 (phospholipid scramblase 3): enables, IPI with PRKCD PMID:12649167; IPI with TRIP13 PMID:16189514; IPI with PDCD6 PMID:18256029; IPI with STK16 PMID:25416956; 33 more
- HIC2: enables, IPI with CTBP1 PMID:12052894; IPI with CEP70 PMID:32296183; IPI with ZBTB8A PMID:32296183; IPI with EHMT2 PMID:32296183
- PAFAH1B2: enables, IPI with UniProtKB:P63005 PMID:15572112; IPI with PAFAH1B3 PMID:16189514; IPI with PAFAH1B1 PMID:27173435; IPI with PAFAH1B3 PMID:32296183; 4 more
- COMP: enables, IPI with FN1 PMID:12225811; IPI with MATN3 PMID:15075323; IPI with MATN4 PMID:15075323; IPI with MATN1 PMID:15075323; 15 more
- CT45A1: enables, IPI with SDCBP PMID:32296183; IPI with PRPF40A PMID:32296183; IPI with DRC4 PMID:32296183; IPI with CT45A10 PMID:32296183; 14 more
- PPIL3: enables, IPI with SLU7 PMID:16189514; IPI with UniProtKB:Q99152 PMID:18474220; IPI with SLU7 PMID:22365833; IPI with SLU7 PMID:25416956; 3 more
- FMR1: enables, IPI with UniProtKB:Q9QXX8 PMID:10556305; IPI with NUFIP1 PMID:10556305; IPI with FXR1 PMID:11157796; IPI with FXR2 PMID:11157796; 53 more
- TMC4: enables, IPI with UniProtKB:A5PKU2 PMID:32296183; IPI with MS4A13 PMID:32296183
- POTEE: enables, IPI with CCR2 PMID:28514442; IPI with CCR2 PMID:33961781
- CKMT1A: enables, IPI with CKM PMID:32296183; IPI with OCM PMID:32296183; IPI with PSMC3 PMID:32296183; IPI with RXRG PMID:32296183; 10 more
- SCIMP: enables, IPI with LYN PMID:21930792; IPI with CD37 PMID:21930792; IPI with CD53 PMID:21930792; IPI with CSK PMID:21930792; 5 more
- HELZ2 (helicase with zinc finger 2): enables, IPI with PPARG PMID:16239304
- TNXB: enables, IPI with BANP PMID:21516116; IPI with BANP PMID:25416956; IPI with CEACAM6 PMID:32296183; IPI with POU6F2 PMID:32296183; 4 more
- CXCR5: enables, IPI with GNAI2 PMID:23773523; IPI with GNB3 PMID:23773523; IPI with CXCR4 PMID:23773523; IPI with GNA13 PMID:23773523; 4 more
- FBL: enables, IPI with DDX5 PMID:10837141; IPI with UTP20 PMID:17498821; IPI with NOP56 PMID:17636026; IPI with ZNHIT6 PMID:17636026; 14 more
- PPP2R5C: enables, IPI with PPP2CA PMID:1328865; IPI with CHEK2 PMID:15380617; IPI with RAF1 PMID:16239230; IPI with PPP2R1B PMID:16456541; 29 more
- STK11 (serine/threonine kinase 11): enables, IPI with TNIP2 PMID:12595760; IPI with TNIP2 PMID:12753905; IPI with STRADA PMID:12805220; IPI with HSP90AA1 PMID:14676191; 68 more
- CORO2B: enables, IPI with APPBP2 PMID:25416956; IPI with APPBP2 PMID:32296183
- SLC19A3: enables, IPI with GET1 PMID:32296183; IPI with LAT PMID:32296183; IPI with ZFPL1 PMID:32296183; IPI with THBD PMID:32296183; 7 more
- BRF1: enables, IPI with TBP PMID:16713569; IPI with MAF1 PMID:18377933; IPI with TBP PMID:26496610; IPI with TBP PMID:35271311
- GCLC: enables, IPI with GCLM PMID:28514442; IPI with GCLM PMID:33961781; IPI with GCLM PMID:40205054; IPI with GCLM PMID:9675072; 1 more
- FABP7: enables, IPI with UniProtKB:A0A6Q8PF08 PMID:32814053; IPI with UniProtKB:G5E9A7 PMID:32814053; IPI with GPR37 PMID:32814053; IPI with KIF1B PMID:32814053; 4 more
- ICA1: enables, IPI with MBD3 PMID:25416956; IPI with RAB2A PMID:25416956; IPI with UniProtKB:Q7Z6N9 PMID:25416956; IPI with CCDC28A PMID:25416956; 5 more
- OGFOD2: enables, IPI with HIP1 PMID:32814053; IPI with PRPF40A PMID:32814053; IPI with LAMP2 PMID:32814053; IPI with CASP6 PMID:32814053; 2 more
- CFB: enables, IPI with C3 PMID:19255449; IPI with CFHR4 PMID:22518841; IPI with CFHR4 PMID:28533443
- ASGR1: enables, IPI with CERS2 PMID:11543633; IPI with CERS2 PMID:21988832; IPI with LEUTX PMID:32296183; IPI with NEMP1 PMID:32296183; 27 more
- NDUFS5: enables, IPI with HTT PMID:17500595; IPI with HTT PMID:32814053; IPI with SGSM1 PMID:32814053; IPI with SPATS1 PMID:32814053; 1 more
- DLEC1: enables, IPI with TCP1 PMID:33144677; IPI with CCT5 PMID:33144677; IPI with CCT3 PMID:33144677; IPI with CCT4 PMID:33144677; 6 more
- KEL: enables, IPI with C5 PMID:32296183; IPI with ADIPOQ PMID:32296183; IPI with C3orf52 PMID:32296183; IPI with PM20D2 PMID:32296183; 5 more
- SLC30A1: enables, IPI with UniProtKB:P06927 PMID:18158319; IPI with TMC6 PMID:18158319; IPI with TMC8 PMID:18158319; IPI with SLC30A2 (occurs in endoplasmic reticulum; occurs in plasma membrane) PMID:25657003; 1 more
- HPS3: enables, IPI with HPS6 PMID:25189619; IPI with UniProtKB:A0A0H3NFP4 PMID:31611645; IPI with HPS6 PMID:33961781
- STUM: enables, IPI with ZDHHC24 PMID:32296183
- ABCB1: enables, IPI with RNF2 PMID:17088979; IPI with LAPTM4B PMID:20711237
- WIPF1: enables, IPI with WAS (occurs in actin cortical patch) PMID:10202051; IPI with WASL PMID:11331876; IPI with HCK PMID:12029088; IPI with WAS (occurs in actin cortical patch) PMID:12591280; 39 more
- TBC1D3G: enables, IPI with BAG4 PMID:32296183; IPI with BAG3 PMID:32296183; IPI with GEM PMID:32296183; IPI with GRB2 PMID:32296183; 4 more
- TMEM52B: enables, IPI with TMEM218 PMID:32296183; IPI with UniProtKB:A5PKU2 PMID:32296183; IPI with SMIM1 PMID:32296183; IPI with PEDS1-UBE2V1 PMID:32296183; 63 more
- ARMS2 (age-related maculopathy susceptibility 2): enables, IPI with HMCN1 PMID:19696174; IPI with CFP (occurs in cell surface) PMID:28086806
- MMS19: enables, IPI with NCOA3 PMID:11279242; IPI with CIAO2B PMID:20797633; IPI with CIAO1 PMID:21516116; IPI with CIAO1 PMID:23585563; 18 more
- GAL: enables, IPI with GALR2 PMID:23597562; IPI with GALR1 PMID:23597562; IPI with SGTA PMID:25416956; IPI with GALR2 PMID:25691535; 9 more
- ZNF331: enables, IPI with IPO8 PMID:26496610; IPI with IPO8 PMID:28514442; IPI with IPO8 PMID:33961781
- RANBP3: enables, IPI with RCC1 PMID:11932251; IPI with PPM1A PMID:21960005; IPI with SMAD2 PMID:21960005; IPI with KPNA4 PMID:37219487; 1 more
- TSGA13: enables, IPI with MLH1 PMID:32296183
- EXOC3L2: enables, IPI with MRPL12 PMID:32296183; IPI with BIK PMID:32296183; IPI with GPR148 PMID:32296183; IPI with TNFSF18 PMID:32296183
- HMCES: enables, IPI with PCNA PMID:30554877
- GNAI2: enables, IPI with MDFI PMID:16189514; IPI with NCF1 PMID:16782902; IPI with NCF2 PMID:16782902; IPI with GNB1 PMID:16782902; 16 more
- CCNJL: enables, IPI with KRTAP10-8 PMID:25416956; IPI with REL PMID:25416956; IPI with TLE5 PMID:25416956; IPI with TRAF2 PMID:25416956; 6 more
- MICA: enables, IPI with KLRK1 PMID:11323699; IPI with LGALS3 PMID:21712812; IPI with KLRK1 PMID:21712812
- RPS6KA3: enables, IPI with CSNK2B PMID:10094392; IPI with MAPK1 PMID:21988832; IPI with HSP90AB1 PMID:22939624; IPI with MAPK1 PMID:23602568; 37 more
- FAHD2B: enables, IPI with FAHD2A PMID:28514442; IPI with FAHD2A PMID:33961781; IPI with FAHD2A PMID:40205054
- TGFBR3: contributes to, IPI with INHA PMID:10746731 | enables, IPI with TGFB1 PMID:10746731; IPI with TGFB2 PMID:11157754; IPI with GIPC1 PMID:11546783; IPI with ARRB2 PMID:12958365; 2 more
- SUMO1: enables, IPI with DAXX PMID:11112409; IPI with DNMT3B PMID:11735126; IPI with PML PMID:11948183; IPI with DAXX PMID:11948183; 134 more
- RPL10A: enables, IPI with LRRK2 PMID:24725412; IPI with RGS17 PMID:25416956; IPI with RPS3A (occurs in nucleus) PMID:30021884; IPI with RPL11 (occurs in nucleus) PMID:30021884; 5 more
- SLC6A12: enables, IPI with SCRIB PMID:21525870; IPI with SCRIB PMID:24550280; IPI with REL PMID:25416956; IPI with CD79A PMID:32296183
- CHIT1: enables, IPI with VHL PMID:33961781
- IFITM1 (interferon induced transmembrane protein 1): enables, IPI with CD81 PMID:2398277; IPI with CD81 PMID:26354436; IPI with CD81 PMID:8409388
- SLC41A2 (solute carrier family 41 member 2): enables, IPI with KASH5 PMID:25416956; IPI with LEUTX PMID:32296183; IPI with GPR42 PMID:32296183; IPI with CLN5 PMID:32296183; 29 more
- ESYT2: enables, IPI with ESYT1 (occurs in cortical endoplasmic reticulum) PMID:22119785; IPI with ESYT3 (occurs in cortical endoplasmic reticulum) PMID:23791178; IPI with ESYT1 (occurs in cortical endoplasmic reticulum) PMID:23791178; IPI with ESYT3 (occurs in cortical endoplasmic reticulum) PMID:27065097; 2 more
- SZRD1: enables, IPI with STRAP PMID:32296183; IPI with UPF1 PMID:33961781; IPI with UPF1 PMID:40205054
- ZSCAN26: enables, IPI with FSD2 PMID:25416956; IPI with CCNDBP1 PMID:25416956; IPI with KRTAP10-5 PMID:25416956; IPI with KRTAP10-4 PMID:25416956; 14 more
- CACNA1H: enables, IPI with UniProtKB:P97306 PMID:27149520
- SH3RF2: enables, IPI with PPP1CA PMID:19389623; IPI with UniProtKB:P62139 PMID:19945436; IPI with PPP1CA PMID:22321011; IPI with PAK4, TNFRSF1A PMID:24130170; 14 more
- NME4: enables, IPI with NME1 PMID:16189514; IPI with TRIP13 PMID:16189514; IPI with NME2 PMID:21988832; IPI with HTT PMID:23275563; 54 more
